Pathway: AMPK inhibits chREBP transcriptional activation activity
Species: Rattus norvegicus
Database: Reactome, Enrichment Map gene sets
Identifier: R-RNO-163680.1
Note: members projected from human orthologs

Genes (5):
Adipoq Adipor1 Adipor2 Prkab2 Prkag2
